Organism: Homo sapiens
Source: Enrichr library Rare Diseases AutoRIF Gene Lists
Set type: genes associated with a disease
Resource: https://amp.pharm.mssm.edu/geneshot/

Genes (143):
PITX1, NEK8, MAL, F3, MARS1, MMUT, DNAAF1, DNAAF19, REN, RAN, DNAL1, PIP, CCDC40, NPHP1, DVL1, IDE, DNAAF3, ADRA2A, GAN, TTPA, ZIC3, NOS2, MUC5AC, SMS, BAD,
DNAH5, PITX3, MSC, UVRAG, GEM, FRY, DRC4, PITX2, LTB, DNAAF2, GLI3, NME7, DR1, STS, GDF3, VIP, PTER, ABO, NKX2-5, APCS, PKHD1, DNALI1, SPAG1, PKD2, CFC1,
CIC, TEK, MARCO, NOTO, CAST, RSPH4A, C5, HES7, MUC5B, BCR, APC, NMS, ODAD1, SCD, KIF3A, RSPH1, CAD, ZMYND10, ANKS6, DNASE1, HP, MOK, ACE, PKD1L1, DPCD,
ANG, GDF1, NPHP3, DNAAF11, LEFTY1, KIF3B, DNAI1, MOS, TEF, MCIDAS, ANKS3, SPAG16, SHH, GDF6, POLL, NODAL, AGA, ACVR2B, ASL, NTM, NPHP4, AURKA, FEV, MSN, HYDIN,
DNAH11, POR, PROP1, CFAP298, ODAD2, C7, RELA, HAVCR1, SRI, CA2, CCNO, AK7, IQCB1, DRC2, GLI2, DNAI2, HIF1AN, DNAAF4, DNAH9, C3, ODAD3, NOS3, INVS, EGF, CCDC39,
BOLL, LAT, STRA6, CRP, MCC, ACVR1B, GPI, HAND1, COIL, FOXA2, FOXJ1, HDAC6, RSPH9, RPGR, CFTR, DNAH1, CFAP221, PKD1

Gene list: Situs inversus
